Organism: Homo sapiens
Source: Enrichr library PFOCR Pathways 2023
Set type: genes read from a pathway figure of a published paper
Resource: https://pfocr.wikipathways.org/

Genes (12):
- ADCY8 (adenylate cyclase 8)
- C3 (complement C3)
- EGF (epidermal growth factor)
- EGFR (epidermal growth factor receptor)
- GNG13 (G protein subunit gamma 13)
- GNGT2 (G protein subunit gamma transducin 2)
- HP (haptoglobin)
- HTR2A (5-hydroxytryptamine receptor 2A)
- LCK (LCK proto-oncogene, Src family tyrosine kinase)
- SAA1 (serum amyloid A1)
- SAA2 (serum amyloid A2)
- TACR1 (tachykinin receptor 1)

Set: PMC7738984 F8
Study: PMC7738984
